Organism: Danio rerio
Source: Alliance of Genome Resources disease annotations
Evidence codes: IEA electronic annotation

Associated genes (2):
- gata1a (GATA binding protein 1a): implicated via orthology, IEA based on GATA1 (Hsa)
- gata1b (GATA binding protein 1b): implicated via orthology, IEA based on GATA1 (Hsa)

Disease: transient myeloproliferative syndrome
A myeloproliferative neoplasm characterized by leukocytosis in newborns with Down syndrome.
Identifier: DOID:0060888
Synonyms: MST; TAM; transient abnormal myelopoiesis; transient leukemia; transient leukemia of Down syndrome; transient myeloproliferative disease
Parent terms: is a Down syndrome; is a myeloproliferative neoplasm; is a Leukemoid Reaction
